# regulation of cardiac muscle cell action potential involved in regulation of contraction

Organism: Gallus gallus
Source: Gene Ontology annotations
Aspect: biological process
Evidence codes: IEA electronic annotation

Any process that modulates the frequency, rate or extent of action potential creation, propagation or termination in a cardiac muscle cell contributing to the regulation of its contraction.

Genes annotated directly: involved in, IEA (5):
- AKAP9 (A-kinase anchoring protein 9)
- CAV1 (caveolin 1)
- CAV3 (caveolin 3)
- FGF13 (fibroblast growth factor 13)
- HCN4 (hyperpolarization activated cyclic nucleotide gated potassium channel 4)

Identifier: GO:0098909
Parent terms: is a regulation of cardiac muscle cell action potential; part of regulation of cardiac muscle cell contraction
